Organism: Homo sapiens
Source: DisGeNET, all sources
Class: Disease or Syndrome

Score 0.3 or more (2):
- SCN9A (sodium voltage-gated channel alpha subunit 9)
- NMNAT2 (nicotinamide nucleotide adenylyltransferase 2)

Score below 0.1, mostly text-mined (12):
- IFNA1 (interferon alpha 1)
- IFNA13 (interferon alpha 13)
- JAK2 (Janus kinase 2)
- MT-CO1 (mitochondrially encoded cytochrome c oxidase I)
- SERPINE1 (serpin family E member 1)
- PF4 (platelet factor 4)
- PPBP (pro-platelet basic protein)
- PTGS1 (prostaglandin-endoperoxide synthase 1)
- SCN10A (sodium voltage-gated channel alpha subunit 10)
- TFPI (tissue factor pathway inhibitor)
- MCF2L2 (MCF.2 cell line derived transforming sequence-like 2)
- TRPV3 (transient receptor potential cation channel subfamily V member 3)

Disease: Erythromelalgia
UMLS: C0014804
